lymphoid lineage cell migration into thymus
Sus scrofa, Gene Ontology annotations

The movement of a lymphoid lineage cell (also called a lymphoid lineage restricted progenitor cell) into the thymus. Lymphoid lineage cells enter and exit the thymus several times as part of this process.

Identifier: GO:0097535
Synonyms: lymphoid lineage restricted progenitor cell migration into thymus
Parent terms: is a lymphoid lineage cell migration
Aspect: biological process
Evidence codes: IEA electronic annotation

Genes annotated directly (1):
- FOXN1 (forkhead box N1): involved in, IEA
